GO term: ganglioside biosynthetic process
Species: Mus musculus
Database: Gene Ontology annotations
Description: The chemical reactions and pathways resulting in the formation of gangliosides that begins with the synthesis of a tetrasaccharide core Gal-beta-1,3-GalNAc-beta-1,4-Gal-beta-1,4-Glc-ceramide. This core can be further elongated with the sequential addition of various carbohydrate units including the addition of one or more sialic acid residues.
Identifier: GO:0001574
Synonyms: ganglio-series glycosphingolipid biosynthesis; ganglioside anabolism; ganglioside biosynthesis; ganglioside formation; ganglioside synthesis
Parent terms: is a ganglioside metabolic process; is a glycosphingolipid biosynthetic process; is a ceramide biosynthetic process
Aspect: biological process
Evidence codes: IBA biological aspect of ancestor; IDA direct assay; IEA electronic annotation; IGI genetic interaction; IMP mutant phenotype; ISO sequence orthology; ISS sequence or structural similarity; TAS traceable author statement

Genes annotated directly (16):
- B3galt4 (UDP-Gal:betaGlcNAc beta 1,3-galactosyltransferase, polypeptide 4): involved in, IEA; ISO
- B4galnt1 (beta-1,4-N-acetyl-galactosaminyl transferase 1): acts upstream of or within, IGI with Hexb (occurs in brain) PMID:10021458; IMP (occurs in brain) PMID:10021458 | involved in, IMP PMID:8855236; ISS; IBA; ISO; 1 more
- B4galt5 (UDP-Gal:betaGlcNAc beta 1,4-galactosyltransferase, polypeptide 5): involved in, IMP PMID:30114188; IEA
- B4galt6 (UDP-Gal:betaGlcNAc beta 1,4-galactosyltransferase, polypeptide 6): involved in, IMP PMID:30114188; IEA
- St3gal1 (ST3 beta-galactoside alpha-2,3-sialyltransferase 1): involved in, IDA PMID:8144500; IEA; ISO
- St3gal2 (ST3 beta-galactoside alpha-2,3-sialyltransferase 2): involved in, IMP PMID:22735313; IDA PMID:8144500; ISO; IEA
- St3gal3 (ST3 beta-galactoside alpha-2,3-sialyltransferase 3): involved in, IMP PMID:22735313
- St6galnac1 (ST6 (alpha-N-acetyl-neuraminyl-2,3-beta-galactosyl-1,3)-N-acetylgalactosaminide alpha-2,6-sialyltransferase 1): acts upstream of or within, TAS PMID:10788794
- St6galnac3 (ST6 (alpha-N-acetyl-neuraminyl-2,3-beta-galactosyl-1,3)-N-acetylgalactosaminide alpha-2,6-sialyltransferase 3): involved in, IBA
- St6galnac4 (ST6 (alpha-N-acetyl-neuraminyl-2,3-beta-galactosyl-1,3)-N-acetylgalactosaminide alpha-2,6-sialyltransferase 4): involved in, IBA
- St6galnac5 (ST6 (alpha-N-acetyl-neuraminyl-2,3-beta-galactosyl-1,3)-N-acetylgalactosaminide alpha-2,6-sialyltransferase 5): involved in, IBA
- St6galnac6 (ST6 (alpha-N-acetyl-neuraminyl-2,3-beta-galactosyl-1,3)-N-acetylgalactosaminide alpha-2,6-sialyltransferase 6): acts upstream of or within, IDA PMID:10702226 | involved in, IBA
- St8sia2 (ST8 alpha-N-acetyl-neuraminide alpha-2,8-sialyltransferase 2): involved in, IEA; ISO
- St8sia3 (ST8 alpha-N-acetyl-neuraminide alpha-2,8-sialyltransferase 3): involved in, IDA PMID:7782326; IEA; ISO
- St8sia4 (ST8 alpha-N-acetyl-neuraminide alpha-2,8-sialyltransferase 4): involved in, IEA; ISO
- St8sia6 (ST8 alpha-N-acetyl-neuraminide alpha-2,8-sialyltransferase 6): involved in, IDA PMID:11980897
